# autosomal recessive nonsyndromic deafness 44

Organism: Xenopus laevis
Source: Alliance of Genome Resources disease annotations
Evidence codes: IEA electronic annotation

An autosomal recessive nonsyndromic deafness that has material basis in mutation in the ADCY1 gene on chromosome 7p12.

Associated genes (2):
- adcy1.S (adenylate cyclase 1 (brain) S homeolog): implicated via orthology, IEA based on ADCY1 (Hsa)
- adcy1.L (adenylate cyclase 1 (brain) L homeolog): implicated via orthology, IEA based on ADCY1 (Hsa)

Identifier: DOID:0110501
Synonyms: ADCY1-RELATED CONDITION; autosomal recessive deafness 44; AUTOSOMAL RECESSIVE NONSYNDROMIC HEARING LOSS 44; DFNB44
Parent terms: is a autosomal recessive nonsyndromic deafness
